Waardenburg syndrome type 2A
Mus musculus, Alliance of Genome Resources disease annotations

A Waardenburg syndrome characterized by pigmentary abnormalities of the hair, skin, and eyes, congenital sensorineural hearing loss, and absence of lateral displacement of the inner canthus of each eye that has material basis in heterozygous mutation in the MITF gene on chromosome 3p13.

Identifier: DOID:0110950
Synonyms: Waardenburg syndrome, type IIA; Waardenburg syndrome without dystopia canthorum; WS2A
Parent terms: is a digenic disease; is a Waardenburg Syndrome Type 2
Evidence codes: IEA electronic annotation; TAS traceable author statement

Associated genes (1):
- Mitf (melanogenesis associated transcription factor): implicated, TAS (Mitf<Mi-wh>) PMID:18902556; TAS (Mitf<Rorp>) PMID:11929848; TAS (Mitf<Mi-Crc>); 7 more | implicated via orthology, IEA based on MITF (Hsa)
